Organism: Mus musculus
Source: MSigDB 2026.2.Mm, Reactome pathways

Members (7):
Ldlrap1, Abcd4, Tcn2, Lmbrd1, Lrp2, Gm19410, Abcc1

Gene list: REACTOME_TRANSPORT_OF_RCBL_WITHIN_THE_BODY
Transport of RCbl within the body
Exact source: R-MMU-9758890
